# positive regulation of dendritic cell cytokine production (GO:0002732)

Organism: Rattus norvegicus
Source: miEAA, GO Annotations indirect mature

microRNAs (1):
- rno-miR-193b-3p
